Organism: Homo sapiens
Source: miEAA, miRPathDB Reactome mature

microRNAs (17):
hsa-miR-8067 hsa-miR-652-3p hsa-miR-378a-3p hsa-miR-615-3p hsa-miR-423-3p hsa-miR-517b-3p hsa-miR-517a-3p hsa-miR-1180-3p hsa-miR-517c-3p hsa-miR-3935 hsa-miR-6508-5p hsa-miR-1-3p hsa-miR-30a-3p hsa-miR-376a-2-5p hsa-miR-3161 hsa-miR-186-5p hsa-miR-125b-5p

microRNA set: Transport of Mature Transcript to Cytoplasm
